Organism: Homo sapiens
Source: ChEA3 tissue library, ovary
Content: genes co-expressed with the factor in samples of this tissue

Co-expressed genes (300):
SUCLG2P4, KCNA7, SENP6, KARS1P3, SIX3, TEX9, CNNM2, CFAP73, RP11-1G11.2, RP11-249L21.4, ZNF660, CTD-3006G17.2, RP11-570G20.1, CH17-60O17.11, IGHVII-44-2D, TCEAL6, PRKY, C20orf96, PATZ1, BPIFB4, RP11-455G16.1, KCTD9P5, PGAM1P10, BORCS5, RP4-592A1.2,
TRIM21, KRT18P63, LL0XNC01-116E7.5, CSNK1A1, RP11-229P13.27, RP11-409C19.2, RP11-456J20.1, ASMT, PHB1P5, PGAM1P9, TNFRSF17, MTCO1P14, RP11-490H24.5, RP11-210N13.1, BNIP3P37, RP11-54F2.1, OR4A48P, IQCC, RBM28, MTND1P16, RCC2P6, AC000374.1, C1QBPP1, RPS3AP35, LINC00680,
RPS3AP34, AIRE, GIPR, SOCS5P5, GU182343.1, KIF2B, OR56A1, RP11-486O13.3, RPL12P30, CTC-232P5.4, AZU1P1, RPS10P20, ELOCP33, ACTRT2, RP11-624J6.2, HNRNPA3P3, IGHV3-25, GCNT1P1, NDUFAF4P1, ETNK1, TRAF6P1, RP11-46B11.2, RP11-312J18.5, MTND5P27, CFAP144P2,
TRIM63, C1DP4, GPR101, MTND1P8, PGAM1P12, RPL5P16, RP11-570L14.1, RPL7AP73, GS1-383H3.6, RP4-673D20.6, PRDX2P2, RP11-655B23.1, HMGB3P6, RP11-118D22.3, HMGB3P26, MARK2P17, RP11-341G5.2, AL135791.1, GDPD1, PUDPP3, CTD-2102P23.1, RP11-113A11.1, CTC-534B23.1, RP11-553L6.3, AP003385.2,
RP11-52B19.10, RSU1P3, AL356585.1, AL356585.2, OR7E111P, ARPC3P1, RP11-707M1.7, DCAF1, CHCHD3P2, AC009022.1, RP11-485M7.1, AC010240.2, AL365273.1, GTF2IP1, RP11-568G20.2, SIRPD, SMIM35, ENPP7P12, POU5F1B, RP3-347M6.2, RP11-369G6.2, RSBN1, TSEN15P2, C9orf72, PRG2,
H1-9P, RP11-77K12.7, HNRNPA1P61, TAS2R64P, PLA2G2C, AC133551.1, HNRNPA1P53, SMIM21, TUT7, BNIP3P27, SPDYE18, DDX11L9, TUBB8, SEPTIN7P3, PRDX3P1, MEIG1, CARD8, RP11-757G14.3, RPL23AP91, NDUFB4P9, ZNF418, DCLRE1C, IGLL3P, AK4P6, SMAP2,
CYTIP, KRT24, RP11-557J10.3, TRBV12-2, RP11-266I3.1, ABHD1, RP11-218E15.1, CARM1LP, RPS15AP18, GAPDHP47, SHLD2P3, FAM9A, CIMIP5, RP11-124D2.7, RPAP1, CTSE, TAL1, RP11-1396O13.2, RP11-619A10.1, TPM4P1, PTMAP4, SETP10, TMEM80, TPH1, TP53TG3F,
BCL6B, ZNF33BP1, PVALB, MTHFD2P1, RP11-791G16.4, AC016894.1, MNS1, THUMPD3P1, RTL1, SNRPEP9, YPEL1, MEGF10, GEMIN8P4, OR2A14, SHLD1, CHCHD3, RPL5P13, GNPDA2, RP5-1132H15.3, RP11-386M24.4, FLT3LG, EFCAB7, CFAP144P1, GAPDHP70, PRP4K,
RP11-797H7.1, NPM1P39, SIRT2, WDR37, OR5BJ1P, TUBBP1, RP11-631M6.2, IDSP1, RPS27P20, RP11-489M13.1, TUBA5P, AC073052.1, RP11-325E14.5, RP11-145E5.5, RP11-471B18.1, RP13-582O9.6, SMPX, KRT18P12, RPS18P13, TREH, ALPK1, KRT17P7, CBX1P2, RP11-464D20.2, FTLP6,
ZNF705D, RP11-701H24.9, ZC3H12D, RP11-446E24.4, BRDT, KIAA0408, AADACL4, ZNF402P, POLR3D, NUP160, TSLIG1, RP11-461G12.2, CDC42P5, AC067945.3, MTCO1P18, RP5-1099C19.2, ZNF791, RP11-383F6.1, KCNMB3P1, CCSER1, UHRF2P1, PCDHB1, MAP1LC3BP1, ZMAT1, PGAM1P6,
AC092798.2, PNLIPP1, COG7, RP11-163E9.2, AIMP1P1, PTCH2, MTCO1P11, RP11-407P15.1, RP11-603B24.1, TFDP2, GUSBP3, RP1-95L4.2, RP11-791G16.2, APOBEC3C, EIF1P3, LL0XNC01-16G2.1, CAPS2, PGK1P2, SYDE2, CAV3, FABP5P11, IPO7P2, GAPDHP38, ZBTB3, CEP76,
INPP5K, RP11-1099M24.7, SPPL2B, ASB16, TCTN1, GRIP2, DDX43P1, SLC18A1, PLAA, MDS2, ZNF141, RPS3AP40, FTLP14, POLR3GP1, RP11-95M15.2, VSX1, TMF1, RP11-263K4.1, FBXO25, KRT18P4, MTCO1P1, ATG7, C9orf78, ZNF252P, CHMP3

Transcription factor: ZNF277 (zinc finger protein 277)
